Gene list: Pancreatic Adenosquamous Carcinoma
Species: Homo sapiens
Database: Harmonizome dataset DisGeNET Gene-Disease Associations
Link: https://www.disgenet.org/browser/0/1/0/C1335299
Set type: disease
Association: gene-disease associations curated from genetic association studies
Measurement: genetic association by data aggregation from genome-wide association and other genetic association studies

Genes (11):
- ANGPT2 (angiopoietin 2)
- CD274 (CD274 molecule)
- CRTC1 (CREB regulated transcription coactivator 1)
- HIF1A (hypoxia inducible factor 1 subunit alpha)
- MAML2 (mastermind like transcriptional coactivator 2)
- MUC5AC (mucin 5AC, oligomeric mucus/gel-forming)
- MUC6 (mucin 6, oligomeric mucus/gel-forming (gene/pseudogene))
- TP53 (tumor protein p53)
- UPF1 (UPF1 RNA helicase and ATPase)
- VEGFA (vascular endothelial growth factor A)
- VPS51 (VPS51 subunit of GARP complex)
